Gene set: complementarity
Species: Homo sapiens
Database: Harmonizome dataset GeneRIF Biological Term Annotations
Set type: biological term
Association: gene-biological term associations from literature-supported statements describing functions of genes
Measurement: association by literature curation

Genes (12):
TRA, PDCD4, LILRB1, ENO2, NCOA1, DSCAM, MIR21, F9, ACHE, B2M, TLR2, IGL
